Gene list: Central Nervous System Lesion
Species: Homo sapiens
Database: Harmonizome dataset DisGeNET Gene-Disease Associations
Link: https://www.disgenet.org/browser/0/1/0/C0742468
Set type: disease
Association: gene-disease associations curated from genetic association studies
Measurement: genetic association by data aggregation from genome-wide association and other genetic association studies

Genes (30):
- ALK (ALK receptor tyrosine kinase)
- MMP9 (matrix metallopeptidase 9)
- MIF (macrophage migration inhibitory factor)
- XPO4 (exportin 4)
- CSE1L (chromosome segregation 1 like)
- SUMF1 (sulfatase modifying factor 1)
- AOC3 (amine oxidase copper containing 3)
- GDF15 (growth differentiation factor 15)
- MOG (myelin oligodendrocyte glycoprotein)
- KLKB1 (kallikrein B1)
- TNFSF12-TNFSF13 (TNFSF12-TNFSF13 readthrough)
- BMP10 (bone morphogenetic protein 10)
- UBAC2 (UBA domain containing 2)
- LCN2 (lipocalin 2)
- IL1B (interleukin 1 beta)
- NRAS (NRAS proto-oncogene, GTPase)
- MBP (myelin basic protein)
- ATF7IP (activating transcription factor 7 interacting protein)
- EGFR (epidermal growth factor receptor)
- CCL2 (C-C motif chemokine ligand 2)
- RMC1 (regulator of MON1-CCZ1)
- XPO1 (exportin 1)
- AQP4 (aquaporin 4)
- MAGEH1 (MAGE family member H1)
- TNC (tenascin C)
- BRAF (B-Raf proto-oncogene, serine/threonine kinase)
- GUSB (glucuronidase beta)
- TNFSF12 (TNF superfamily member 12)
- CNR2 (cannabinoid receptor 2)
- BRCA1 (BRCA1 DNA repair associated)
